# congenital disorder of glycosylation Il

Organism: Homo sapiens
Source: Rat Genome Database disease ontology annotations
Evidence codes: EXP inferred from experiment; IAGP association of genotype and phenotype

A congenital disorder of glycosylation I that is characterized by progressive microcephaly, hypotonia, developmental delay, drug-resistant infantile epilepsy, and hepatomegaly and has material basis in homozygous mutation in the ALG9 gene on chromosome 11q23.

Genes annotated directly (3):
- ALG10 (ALG10 alpha-1,2-glucosyltransferase): IAGP from ClinVar PMID:25741868
- ALG9 (ALG9 alpha-1,2-mannosyltransferase): EXP from CTD; IAGP from ClinVar; IAGP from OMIM; 6 more
- ATP6V0A2 (ATPase H+ transporting V0 subunit a2): IAGP from ClinVar PMID:16199547; IAGP from ClinVar PMID:17576681; IAGP from ClinVar PMID:18157129; 5 more

Identifier: DOID:0080564
Synonyms: ALG9 CONGENITAL DISORDER OF GLYCOSYLATION; CDG1L; CDG Il; CDGIl; congenital disorder of glycosylation 1l; congenital disorder of glycosylation, type 1L
Parent terms: is a congenital disorder of glycosylation type I; is a autosomal recessive disease
